# Microglia cells, Muller glia

Organism: Mus musculus
Source: singleCellBase
Tissue: Muller glia

Markers, PMID 31383796 (1):
Aif1

Markers, PMID 33004674 (6):
- Csf2rb (colony stimulating factor 2 receptor, beta, low-affinity (granulocyte-macrophage))
- Csf2rb2 (colony stimulating factor 2 receptor, beta 2, low-affinity (granulocyte-macrophage))
- Cx3cr1 (C-X3-C motif chemokine receptor 1)
- Mpeg1 (macrophage expressed gene 1)
- Ptprc (protein tyrosine phosphatase receptor type C)
- Tmem119 (transmembrane protein 119)

Papers: MicroRNAs miR-25, let-7 and miR-124 regulate the neurogenic potential of Mu_ ller glia in Mouse | Gene regulatory networks controlling vertebrate retinal regeneration
